# GOBP_POSITIVE_REGULATION_OF_CAMP_PKA_SIGNAL_TRANSDUCTION

Organism: Mus musculus
Source: MSigDB 2026.2.Mm, GO biological process

positive regulation of cAMP/PKA signal transduction

Members (34):
Adcyap1 Adcyap1r1 Adgrv1 Adipoq Adora2b Adrb2 App Calcr Chga Crh Crhr1 Crhr2 Ece1 Ghrh Gip Gpr3 Iapp Insl3 Mc1r Mif Myom1 Nps Npsr1 Nrxn1 Pebp1
Pja1 Pja2 Ramp3 Rps23rg1 Sct Spatc1l Taar1 Ucn Vip

Exact source: GO:0141163
